# ASXL2 (ASXL transcriptional regulator 2)

Organism: Homo sapiens
Source: TFLink, small- and large-scale evidence

Targets (42):
- MT-ND6 (mitochondrially encoded NADH dehydrogenase 6)
- DUT (deoxyuridine triphosphatase)
- VGF (VGF nerve growth factor inducible)
- TULP3 (TUB like protein 3)
- VWA5B2 (von Willebrand factor A domain containing 5B2)
- NEUROD4 (neuronal differentiation 4)
- DCAF16 (DDB1 and CUL4 associated factor 16)
- HTR5A (5-hydroxytryptamine receptor 5A)
- MT-CYB (mitochondrially encoded cytochrome b)
- ADGRB3 (adhesion G protein-coupled receptor B3)
- SRRM3 (serine/arginine repetitive matrix 3)
- HMGN2 (high mobility group nucleosomal binding domain 2)
- SLC8A2 (solute carrier family 8 member A2)
- GLRA1 (glycine receptor alpha 1)
- SRSF2 (serine and arginine rich splicing factor 2)
- CYB5R4 (cytochrome b5 reductase 4)
- RHNO1 (RAD9-HUS1-RAD1 interacting nuclear orphan 1)
- AP3B2 (adaptor related protein complex 3 subunit beta 2)
- FOXM1 (forkhead box M1)
- SYT5 (synaptotagmin 5)
- CDKN2D (cyclin dependent kinase inhibitor 2D)
- MAPK11 (mitogen-activated protein kinase 11)
- OGDHL (oxoglutarate dehydrogenase L)
- FAM111A (FAM111 trypsin like peptidase A)
- HMGB2 (high mobility group box 2)
- MXD3 (MAX dimerization protein 3)
- NCAPG (non-SMC condensin I complex subunit G)
- NBPF1 (NBPF member 1)
- MFSD11 (major facilitator superfamily domain containing 11)
- GIT1 (GIT ArfGAP 1)
- NKAIN1 (sodium/potassium transporting ATPase interacting 1)
- MAPK8IP2 (mitogen-activated protein kinase 8 interacting protein 2)
- SCRT1 (scratch family transcriptional repressor 1)
- SVOP (SV2 related protein)
- CA11 (carbonic anhydrase 11 (inactive))
- PPM1N (protein phosphatase, Mg2+/Mn2+ dependent 1N (putative))
- YIF1A (Yip1 interacting factor homolog A, membrane trafficking protein)
- BARHL1 (BarH like homeobox 1)
- CDCA4 (cell division cycle associated 4)
- CELF6 (CUGBP Elav-like family member 6)
- WASF2 (WASP family member 2)
- LARS1 (leucyl-tRNA synthetase 1)
